Organism: Gallus gallus
Source: Gene Ontology annotations
Aspect: molecular function
Evidence codes: IEA electronic annotation

Genes annotated directly (2):
- MTRF1: enables, IEA
- MTRF1L (mitochondrial translational release factor 1 like): enables, IEA

GO term: translation release factor activity, codon specific
A translation release factor that is specific for one or more particular termination codons; acts at the ribosomal A-site and require polypeptidyl-tRNA at the P-site.
Identifier: GO:0016149
Parent terms: is a translation release factor activity
